Organism: Homo sapiens
Source: singleCellBase
Tissue: Thymus

Markers, PMID 32079746 (20):
- CD8A (CD8 subunit alpha)
- HSPA1B (heat shock protein family A (Hsp70) member 1B)
- GZMM (granzyme M)
- ITM2C (integral membrane protein 2C)
- TRGC1 (T cell receptor gamma constant 1)
- HSPD1 (heat shock protein family D (Hsp60) member 1)
- IL32 (interleukin 32)
- XCL1 (X-C motif chemokine ligand 1)
- TRDC (T cell receptor delta constant)
- GZMK (granzyme K)
- CCL5 (C-C motif chemokine ligand 5)
- PYHIN1 (pyrin and HIN domain family member 1)
- CST7 (cystatin F)
- CLEC2B (C-type lectin domain family 2 member B)
- NKG7 (natural killer cell granule protein 7)
- GIMAP4 (GTPase, IMAP family member 4)
- CD44 (CD44 molecule (IN blood group))
- LITAF (lipopolysaccharide induced TNF factor)
- HSPA1A (heat shock protein family A (Hsp70) member 1A)
- SAMD3 (sterile alpha motif domain containing 3)

Cell type: Natural killer T (NKT) cells, Thymus
Papers: A cell atlas of Human thymic development defines T cell repertoire formation
